Organism: Homo sapiens
Source: Gene Ontology annotations
Aspect: biological process
Evidence codes: IBA biological aspect of ancestor; IDA direct assay; IEA electronic annotation; IMP mutant phenotype; ISS sequence or structural similarity; TAS traceable author statement

Genes annotated directly (10):
- ZBTB7B (zinc finger and BTB domain containing 7B): involved in, ISS; IEA
- CSN3 (casein kappa): involved in, IDA PMID:7979373; IBA
- OXTR (oxytocin receptor): involved in, TAS PMID:1313946
- CSN2 (casein beta): involved in, IDA PMID:7979373; IBA
- GPAT4 (glycerol-3-phosphate acyltransferase 4): involved in, ISS; IEA
- PRLR (prolactin receptor): involved in, TAS PMID:9009200
- APLN (apelin): involved in, TAS PMID:10525157
- FOXB1 (forkhead box B1): involved in, ISS; IEA
- ERBB4 (erb-b2 receptor tyrosine kinase 4): involved in, IMP PMID:15534001; IEA
- VEGFA (vascular endothelial growth factor A): involved in, ISS

Genes annotated directly: involved in, IEA (11):
CAD CDO1 MT-CO2 MTX1 NCOA1 NCOR2 PPARA SLC22A4 SLC29A1 SRC UPRT

GO term: lactation
The regulated release of milk from the mammary glands and the period of time that a mother lactates to feed her young.
Identifier: GO:0007595
Synonyms: milk secretion
Parent terms: is a body fluid secretion; part of mammary gland development
Child terms with annotated genes: milk ejection reflex (1)
